Disease: retinitis pigmentosa 33
Species: Homo sapiens
Database: Rat Genome Database disease ontology annotations
Description: A retinitis pigmentosa that has material basis in mutation in the SNRNP200 gene on chromosome 2q11.
Identifier: DOID:0110366
Synonyms: RP33; SNRNP200-RELATED CONDITION; SNRNP200-RELATED DISORDERS; SNRNP200-RELATED DOMINANT RETINOPATHY
Parent terms: is a autosomal dominant disease; is a retinitis pigmentosa
Evidence codes: EXP inferred from experiment; IAGP association of genotype and phenotype

Genes annotated directly (1):
- SNRNP200 (small nuclear ribonucleoprotein U5 subunit 200): EXP from CTD; IAGP from ClinVar; IAGP from OMIM; 5 more
